Organism: Mus musculus
Source: miEAA, miRTarBase mature

microRNAs (22):
- mmu-miR-709
- mmu-miR-1197-3p
- mmu-miR-706
- mmu-miR-532-5p
- mmu-miR-759
- mmu-miR-1929-5p
- mmu-miR-804
- mmu-miR-511-5p
- mmu-miR-1199-5p
- mmu-miR-292a-5p
- mmu-miR-339-5p
- mmu-miR-10b-5p
- mmu-miR-3065-5p
- mmu-miR-1195
- mmu-miR-290a-5p
- mmu-miR-298-5p
- mmu-miR-3082-5p
- mmu-miR-877-5p
- mmu-miR-3089-5p
- mmu-miR-139-5p
- mmu-miR-5135
- mmu-miR-10a-5p

microRNA set: Rnd1
